Transcription factor: GLIS2 (GLIS family zinc finger 2)
Species: Homo sapiens
Database: ChEA3 tissue library, brain
Content: genes co-expressed with the factor in samples of this tissue

Co-expressed genes (300):
SLC25A6, RPL28, RPS2, YBX1, RPS16, CTB-63M22.1, RGMA, HNRNPUL1, RPL18, NOP53, MIDN, PABPN1, PCBP2, KHSRP, RPL10A, RPL11, RPL7A, PPDPF, PABPC1, EEF2, HNRNPAB, RPSA, RPS13, RPL19, UBE2I,
NR2F1, PTBP1, RPL22, FUS, RPS17, MTA1, RPL32, RPL24, TCF3, ATXN2L, IGDCC3, RP11-36C20.1, ILF3, FAU, RPL14, DTX4, SERBP1, PCBP1, RPS23, PHB2, RPL6, TSPAN18, SMARCA4, RPS24, HNRNPM,
RP11-452G18.2, NACA, NR2F2, CSNK1E, RP11-621K7.1, RPL12, RPL36, RPL35A, TKT, PRMT1, RPS29, RPL27, MEX3A, RPL37, RPS26, RPL35, RPL36A, AC010970.2, RPS7, RPS9, PPP1R14B, SF3A2, RPS12, RCOR2, RPL4,
RPS12P5, NACA2, LMNB2, H1-10, MARCKSL1, WIZ, EIF4A1, ZNF90, RPS10, GNAI2, MSI1, RALY, ANP32B, AC016739.2, RPS8, SPINDOC, RPL30, RPL23AP42, GNB2, RPS27, RPS21, MDK, EIF3F, FSCN1, RPLP0,
RPL8, LRRC75A, IGFBP2, EIF3K, SERF2, RCC2, ISYNA1, CFL1, RPLP2, CSNK1G2, RP11-314A20.1, RPL31, FAM110A, PCDH8, RP11-864N7.2, H3-3A, RPL13A, RAD9A, NME4, SRM, PLXNB2, RPS20, PLEKHO1, RPS15, SF1,
HMGA1, RPL23, RPS28, EIF3CL, PXDN, LRRC3C, CDC34, SF3B2, RPL26, CENPV, BTF3, AC006386.1, AC012005.1, REPIN1, KDELR1, ADAMTS7, AC018738.2, NOTCH3, NUCLEOLIN, MCRIP1, TTYH3, RPL23AP17, FOXP4, PCGF2, ZNF503,
SOX2, KHDRBS1, ODC1, RPL17, ATP5MG, H2AX, RPL18A, IGF2BP1, RPL36AL, RANBP1, AC107983.4, SMARCD1, RPS5, PBX2, SLC2A1, CARHSP1, PTMS, IL18BP, DLGAP4, MZT2B, FBL, EIF2AK1, RPS6, GYPC, LSM4,
NUP62, RPLP1, HES4, ATP5F1AP2, RPL37A, METRN, TRIR, AP3D1, MAPKAPK2, CBX1, RPL38, MKNK2, RPL10, RPL13, RPS4X, AC090498.1, ERP29, RP11-234N17.1, RP11-302I18.1, ZFAND3, IRX3, EFNB1, CD99, TNFRSF10B, UBE2S,
ZNF219, SNRPA, ZFP36L1, TMA7, AMH, ZNF316, RPL27A, HNRNPD, COTL1, RP11-475C16.1, RACK1, RPS19, STAB1, BRI3, C1QBP, RNF126, ACKR3, RP11-165H4.2, SF3A1, CTD-2248H3.1, PDAP1, CDK16, SCARF2, RP3-476K8.4, RPL41,
SERPINH1, NME2, LMNB1, FKBP10, CPXM1, SLC25A3, RNF44, AC000089.3, RPS25, HSF1, COX5A, CRABP2, LOC102724594, CCND1, PPP4C, ZNF787, RPS28P7, AKT1, PIDD1, GOLGA2P7, MLLT1, UBA52, RCN1, IDH2, BAGE5,
HCFC1, SZRD1, SH3GL1, BRD2, SNRPD1, HINT1, RPS18, YIPF2, HS6ST1, RPS3, RP11-290O12.1, NR2F6, NXN, SSRP1, BAHD1, FZD2, NDUFC2-KCTD14, RABL6, KIFC1, SOX3, TYMS, HMGB1P42, JPT1, HOXB3, LRP5,
SAMD1, CD24, VCP, ECI1, RPL5, PIGL, BOD1, ERF, NADK, PRICKLE4, SRRT, EIF3H, MACROH2A2, CCDC97, RP11-346C16.4, WBP11, CCNK, TUBB2B, MIF, RBM3, EEF1B2, RP11-11A9.1, IRX5, RP11-57A19.4, ZNF423
